# PRDM5 (PR/SET domain 5)

Organism: Homo sapiens
Source: ChEA3 tissue library, lymphatic
Content: genes co-expressed with the factor in samples of this tissue

Co-expressed genes (300):
CC2D2A, FGF7, ARHGAP28, ABCC9, ZFPM2, FBXO15, EFHC1, FER, HMCN1, SPATA6L, MAGI2, LPP, ARHGAP5, DST, C7, CYP7B1, CAST, PDE5A, BICC1, CNTLN, TIGD1, ZEB2, RP11-631M6.3, ZBTB20, FAM13C,
TRAPPC3L, TACC1, ADAM32, KATNBL1P5, AMPH, WDFY3, KCNK2, RP11-358D17.1, FGF13, SFRP4, PHLDB2, RP11-588D3.1, NBEA, ITSN1, ABCA8, WTIP, PAM, ADAM3B, AC069063.1, AMN1, QKI, CRYBG3, MAP4K3, TTC7B, BEND7,
EBF3, ADGRB3, PLEKHH2, TRDN, OSMR, CYBRD1, ZDHHC15, RP11-9J18.1, FKBP7, BMPER, KATNAL2, HFM1, CORIN, SNX18, LARGE1, RP11-1110J8.1, SBF2, FAM204A, RYR3, FBN1, INTU, DYNC2H1, OVCH2, TPRXL, RP11-484L7.2,
GRIP1, FMO2, CDH11, NRP1, ABCA9, SLC8A1, B4GALNT2, PRDX3P4, ROCK2, PDE1A, RUFY2, PTPRG, RP4-593M8.1, TDRD3, TMEM87A, PNPLA4, ZNF670-ZNF695, CALD1, SYNPO2, NAV3, BMPR2, EPHA3, LHFPL5, FGD4, CCDC169,
CPED1, RPL21P32, PLXDC2, PTPRB, ARPIN, FPGT-TNNI3K, PTBP2, RP11-482L11.1, RBMS3, RIN2, TRAM1, HECTD2, DDR2, STRN3, SEMA6A, DYNC1I1, TM9SF3, PTPRS, HACE1, ST6GAL2, TRAJ19, SPTLC3, RNF180, SNED1, RP11-712L6.8,
COL6A3, LRIG3, OFD1P4Y, RGS22, WFDC1, FAM149A, AC004945.1, PCDH18, TMEM14EP, CLASP2, MAP3K3, ANK2, RAPGEF5, MITF, PLA2R1, UBR3, EEA1, COP1, PLEKHA5, CLSTN2, RNF217, PALM2AKAP2, RP11-648L3.1, BAZ2B, F8,
LA16C-60H5.7, MKX, CMSS1, USP45, MINDY2, PARD3B, DTWD1, COL14A1, GEM, STOX2, ZNF662, CLN5, FXYD6-FXYD2, FRY, ZFYVE21, BNC2, DZIP1, VPS50, CTB-51E13.1, GALNT15, STAB2, TIMP3, RP11-93M12.1, ASPH, ITGA1,
RAB2A, SDK1, NOS3, TTC23, ZFP37, MYO9A, KALRN, MYO1D, RPS29P22, ZBTB47, B3GALNT2, RP11-259P15.4, CACHD1, SLC44A1, RP11-115P21.1, CTD-2554C21.2, DNAAF11, TNS1, ALDH7A1P2, GARNL3, GXYLT2, ABRAXAS1, ZNF471, PCYT1B, CCDC102B,
CACNA1C, CTNNAL1, PRRX1, POLK, SDCBP, DCLK1, MYLK3, CYYR1, NAMPT, SLC2A13, PDLIM5, KLF8, ZNF833P, RCAN2, CALHM5, IGKV3OR22-2, HIPK3, S100A9, VCAN, ZSCAN20, CHRDL1, ZNF283, RPS4XP5, VGLL3, TMTC1,
STARD13, CTD-2560C21.1, RGS5, RNF130, ARHGAP10, TPO, HIGD1AP6, AC007192.4, PSAP, ZFP30, CD36, RASAL2, NFIA, PDZRN3, LXN, MESTP1, TRPM3, CTHRC1, HYAL2, ADGB, SLN, ICA1, CNTN4, TAS2R30, AMPD1,
SEL1L, AF196972.3, HEPH, ADAMTS5, IRX6, MYOZ1, GUCY1A1, INMT-MINDY4, RP11-146E13.5, FRMPD4, ERVW-1, TRIM63, FGF16, LGI4, CNGB1, EBF2, MAP1LC3C, SGIP1, ZNF25, CREB5, CGB5, CLEC4M, TMEM59, BRWD1, ASB9,
SEMA3D, PDE3A, PRKN, IGHJ1, CYP46A1, SNX18P4, FEZ2, RASGEF1C, IFNK, DIAPH2, FBXL2, SULF1, BOC, EPB41L4A, S100A6, PCDH7, FAT3, NEK11, PKD2, AC104651.3, DMXL2, HS3ST2, NEGR1, RP11-578F21.6, DNAAF9
